# Adrenal_gland (part 3 of 6)

Organism: Homo sapiens
Source: Enrichr library Jensen TISSUES
Set type: genes or proteins expressed in a tissue or cell type
Resource: http://tissues.jensenlab.org/

Genes, continued:
GLB1, GLB1L, GLB1L2, GLB1L3, GLCCI1, GLCE, GLDN, GLE1, GLG1, GLI1, GLI2, GLI3, GLIPR1, GLIPR1L1, GLIPR1L2, GLIPR2, GLIS1, GLIS2, GLIS3, GLMN, GLMP, GLO1, GLOD4, GLOD5, GLP2R,
GLRA1, GLRA2, GLRA4, GLRB, GLRX, GLRX2, GLRX3, GLRX5, GLS, GLS2, GLT1D1, GLT6D1, GLT8D1, GLT8D2, GLTP, GLUD1, GLUD2, GLUL, GLYATL3, GLYCTK, GLYR1, GM2A, GMCL1, GMDS, GMEB1,
GMEB2, GMFB, GMFG, GMIP, GMNC, GMNN, GMPPA, GMPPB, GMPR, GMPR2, GMPS, GNA11, GNA12, GNA13, GNA14, GNA15, GNAI1, GNAI2, GNAI3, GNAL, GNAO1, GNAQ, GNAS, GNAT1, GNAT2,
GNAT3, GNAZ, GNB1, GNB1L, GNB2, GNB3, GNB4, GNB5, GNE, GNG10, GNG11, GNG12, GNG13, GNG2, GNG3, GNG4, GNG5, GNG5B, GNG7, GNG8, GNGT2, GNL1, GNL2, GNL3, GNL3L,
GNLY, GNMT, GNPAT, GNPDA1, GNPDA2, GNPNAT1, GNPTAB, GNPTG, GNRH1, GNRH2, GNS, GOLGA1, GOLGA2, GOLGA3, GOLGA4, GOLGA5, GOLGA6A, GOLGA6B, GOLGA6C, GOLGA6D, GOLGA6L1, GOLGA6L6, GOLGA6L9, GOLGA7, GOLGA7B,
GOLGA8A, GOLGA8B, GOLGA8K, GOLGA8N, GOLGA8O, GOLGA8Q, GOLGA8R, GOLGB1, GOLIM4, GOLM1, GOLM2, GOLPH3, GOLPH3L, GOLT1B, GON4L, GON7, GOPC, GORAB, GORASP1, GORASP2, GOSR1, GOSR2, GOT1, GOT1L1, GOT2,
GP1BA, GP2, GP6, GP9, GPAA1, GPALPP1, GPAM, GPAT3, GPAT4, GPATCH1, GPATCH11, GPATCH2, GPATCH2L, GPATCH3, GPATCH4, GPATCH8, GPBP1, GPBP1L1, GPC1, GPC2, GPC3, GPC4, GPC5, GPC6, GPCPD1,
GPD1, GPD1L, GPD2, GPER1, GPHN, GPHRA, GPHRB, GPI, GPIHBP1, GPKOW, GPLD1, GPM6A, GPM6B, GPN1, GPN2, GPN3, GPNMB, GPR101, GPR107, GPR108, GPR132, GPR135, GPR137, GPR137B, GPR137C,
GPR139, GPR143, GPR146, GPR148, GPR149, GPR15, GPR150, GPR153, GPR155, GPR156, GPR157, GPR158, GPR160, GPR161, GPR173, GPR174, GPR176, GPR179, GPR180, GPR183, GPR19, GPR21, GPR22, GPR27, GPR3,
GPR31, GPR32, GPR34, GPR37, GPR39, GPR4, GPR45, GPR50, GPR61, GPR63, GPR65, GPR78, GPR83, GPR84, GPR88, GPRASP1, GPRASP2, GPRASP3, GPRC5A, GPRC5B, GPRC5C, GPRIN1, GPRIN2, GPRIN3, GPS1,
GPS2, GPSM1, GPSM2, GPT, GPT2, GPX1, GPX3, GPX4, GPX7, GPX8, GRAMD1A, GRAMD1B, GRAMD1C, GRAMD2A, GRAMD2B, GRAMD4, GRAP, GRAP2, GRAPL, GRB10, GRB14, GRB2, GRB7, GREB1, GREB1L,
GREM1, GREM2, GRHL1, GRHPR, GRIA2, GRIA3, GRIA4, GRID1, GRID2, GRID2IP, GRIK1, GRIK1-AS2, GRIK2, GRIK3, GRIK4, GRIK5, GRIN1, GRIN2C, GRIN2D, GRINA, GRIP1, GRIPAP1, GRK2, GRK3, GRK4,
GRK5, GRK6, GRM4, GRM5, GRM7, GRM8, GRN, GRP, GRPEL1, GRPEL2, GRSF1, GRTP1, GRWD1, GRXCR1, GSAP, GSC2, GSDMA, GSDMB, GSDMD, GSDME, GSE1, GSG1, GSG1L, GSK3A, GSK3B,
GSKIP, GSN, GSPT1, GSPT2, GSR, GSS, GSTA1, GSTA2, GSTA3, GSTA4, GSTA5, GSTCD, GSTK1, GSTM1, GSTM2, GSTM3, GSTM4, GSTM5, GSTO1, GSTO2, GSTP1, GSTT1, GSTT2, GSTT2B, GSTZ1,
GSX1, GTF2A1, GTF2A2, GTF2B, GTF2E1, GTF2E2, GTF2F1, GTF2F2, GTF2H1, GTF2H2, GTF2H2C, GTF2H3, GTF2I, GTF2IRD1, GTF2IRD2, GTF2IRD2B, GTF3A, GTF3C1, GTF3C2, GTF3C3, GTF3C4, GTF3C5, GTF3C6, GTPBP1, GTPBP10,
GTPBP2, GTPBP3, GTPBP4, GTPBP6, GTPBP8, GTSF1, GUCA1B, GUCD1, GUCY1A1, GUCY1A2, GUCY1B1, GUCY2C, GUCY2F, GUF1, GUK1, GULP1, GUSB, GXYLT1, GXYLT2, GYG1, GYG2, GYPA, GYPC, GYS1, GYS2,
GZF1, GZMA, GZMB, GZMH, GZMK, H0Y6H1, H0Y6Q5, H1-0, H1-1, H1-10, H1-2, H1-3, H1-4, H1-5, H1-6, H1-8, H2AC1, H2AC11, H2AC12, H2AC13, H2AC14, H2AC15, H2AC16, H2AC17, H2AC18,
H2AC19, H2AC20, H2AC21, H2AC25, H2AC4, H2AC6, H2AC7, H2AC8, H2AP, H2AX, H2AZ1, H2AZ2, H2BC1, H2BC10, H2BC11, H2BC12, H2BC13, H2BC14, H2BC15, H2BC17, H2BC18, H2BC21, H2BC26, H2BC3, H2BC4,
H2BC5, H2BC6, H2BC7, H2BC8, H2BC9, H2BW1, H2BW2, H3-3A, H3-3B, H3-4, H3-5, H3BQZ7, H3C1, H3C10, H3C11, H3C12, H3C13, H3C14, H3C15, H3C2, H3C3, H3C4, H3C6, H4C1, H4C11,
H4C12, H4C13, H4C14, H4C15, H4C16, H4C2, H4C3, H4C4, H4C5, H4C6, H4C8, H4C9, H6PD, H7BYB4, H7BYR5, H7C1X1, HAAO, HABP2, HABP4, HACD1, HACD2, HACD3, HACD4, HACE1, HACL1,
HACL2, HADH, HADHA, HADHB, HAGH, HAGHL, HAL, HAND1, HAND2, HAO1, HAP1, HAPLN3, HAPLN4, HAPSTR1, HARBI1, HARS1, HARS2, HAS1, HAS2, HAS3, HASPIN, HAT1, HAUS1, HAUS2, HAUS3,
HAUS4, HAUS5, HAUS6, HAUS7, HAUS8, HAVCR2, HAX1, HBA1, HBA2, HBB, HBD, HBE1, HBEGF, HBG1, HBG2, HBP1, HBS1L, HBZ, HCCS, HCFC1, HCFC1R1, HCFC2, HCK, HCLS1, HCN1,
HCN2, HCN3, HCN4, HCRT, HCST, HDAC1, HDAC10, HDAC11, HDAC2, HDAC3, HDAC4, HDAC5, HDAC6, HDAC7, HDAC8, HDAC9, HDC, HDDC2, HDDC3, HDGF, HDGFL2, HDGFL3, HDHD2, HDHD3, HDHD5,
HDIP1, HDLBP, HDX, HEATR1, HEATR3, HEATR4, HEATR5A, HEATR5B, HEATR6, HEATR9, HEBP1, HEBP2, HECA, HECTD1, HECTD2, HECTD3, HECTD4, HECW1, HECW2, HEG1, HELB, HELQ, HELT, HELZ, HELZ2,
HEMGN, HEMK1, HEMK2, HENMT1, HEPACAM, HEPH, HEPN1, HERC1, HERC2, HERC3, HERC4, HERC5, HERC6, HERPUD1, HERPUD2, HES1, HES6, HESX1, HEXA, HEXB, HEXD, HEXIM1, HEXIM2, HEY1, HEY2,
HEYL, HFE, HFM1, HGF, HGFAC, HGH1, HGS, HGSNAT, HHAT, HHEX, HHIP, HHLA1, HHLA2, HIBADH, HIBCH, HIC1, HIC2, HID1, HIF1A, HIF1AN, HIF3A, HIGD1A, HIGD1B, HIGD1C, HIGD2A,
HIGD2B, HIKESHI, HILPDA, HINFP, HINT1, HINT2, HINT3, HIP1, HIP1R, HIPK1, HIPK2, HIPK3, HIRIP3, HIVEP1, HIVEP2, HIVEP3, HJV, HK1, HK2, HK3, HKDC1, HLA-A, HLA-B, HLA-C, HLA-DMA,
HLA-DMB, HLA-DPA1, HLA-DPB1, HLA-DQA1, HLA-DQA2, HLA-DQB1, HLA-DQB2, HLA-DRA, HLA-DRB1, HLA-DRB5, HLA-E, HLA-F, HLA-G, HLCS, HLF, HLTF, HLX, HM13, HMBOX1, HMCES, HMCN1, HMCN2, HMG20A, HMG20B, HMGA1,
HMGA2, HMGB1, HMGB2, HMGB3, HMGCL, HMGCLL1, HMGCR, HMGCS1, HMGCS2, HMGN1, HMGN2, HMGN3, HMGN4, HMGN5, HMGXB3, HMGXB4, HMMR, HMOX1, HMOX2, HMX2, HNF1A, HNF4A, HNF4G, HNMT, HNRNPA0,
HNRNPA1, HNRNPA1L2, HNRNPA2B1, HNRNPA3, HNRNPAB, HNRNPC, HNRNPCL1, HNRNPD, HNRNPDL, HNRNPF, HNRNPH1, HNRNPH2, HNRNPH3, HNRNPK, HNRNPL, HNRNPLL, HNRNPM, HNRNPR, HNRNPU, HNRNPUL1, HNRNPUL2, HOGA1, HOMER1, HOMER2, HOMER3,
HOMEZ, HOOK1, HOOK2, HOOK3, HOPX, HOXA11, HOXA4, HOXA5, HOXA6, HOXA7, HOXA9, HOXB2, HOXB3, HOXB4, HOXB5, HOXB6, HOXB8, HOXB9, HOXC10, HOXC11, HOXC4, HOXC5, HOXC6, HOXC8, HOXC9,
HOXD3, HOXD4, HOXD8, HOXD9, HP1BP3, HPCA, HPCAL1, HPCAL4, HPD, HPDL, HPF1, HPGD, HPGDS, HPN, HPRT1, HPS1, HPS3, HPS4, HPS5, HPS6, HPSE, HPSE2, HPX, HR, HRAS,
HRC, HRG, HRH1, HRH4, HRK, HRNR, HROB, HS1BP3, HS2ST1, HS3ST1, HS3ST2, HS3ST3A1, HS3ST3B1, HS6ST1, HS6ST2, HS6ST3, HSBP1, HSBP1L1, HSCB, HSD11B1, HSD11B1L, HSD11B2, HSD17B1, HSD17B10, HSD17B11,
HSD17B12, HSD17B14, HSD17B2, HSD17B3, HSD17B4, HSD17B6, HSD17B7, HSD17B8, HSD3B1, HSD3B2, HSD3B7, HSDL1, HSDL2, HSDL2-AS1, HSF1, HSF2, HSF4, HSF5, HSFX2, HSFY1, HSFY2, HSH2D, HSP90AA1, HSP90AB1, HSP90B1,
HSPA12A, HSPA12B, HSPA13, HSPA14, HSPA1A, HSPA1B, HSPA1L, HSPA2, HSPA4, HSPA4L, HSPA5, HSPA6, HSPA8, HSPA9, HSPB1, HSPB2, HSPB6, HSPB7, HSPB8, HSPBAP1, HSPBP1, HSPD1, HSPE1, HSPG2, HSPH1,
HTATIP2, HTATSF1, HTR1A, HTR1D, HTR1E, HTR1F, HTR2A, HTR2B, HTR2C, HTR3B, HTR4, HTR5A, HTR6, HTR7, HTRA1, HTRA2, HTRA3, HTRA4, HTT, HUNK, HUS1, HUWE1, HVCN1, HYAL1, HYAL2,
HYAL4, HYCC1, HYCC2, HYDIN, HYI, HYKK, HYLS1, HYOU1, HYPK, I3L0F6, I3L0H9, I3L2F9, IAH1, IARS1, IARS2, IBA57, IBA57-DT, IBTK, ICA1, ICA1L, ICAM1, ICAM2, ICAM3, ICAM5, ICE1,
ICE2, ICMT, ICOS, ICOSLG, ID1, ID2, ID3, ID4, IDE, IDH1, IDH2, IDH3A, IDH3B, IDH3G, IDI1, IDI2, IDNK, IDO1, IDS, IDUA, IER2, IER3IP1, IER5, IER5L, IFFO1,
IFFO2, IFI16, IFI27, IFI27L1, IFI27L2, IFI30, IFI35, IFI44, IFI44L, IFI6, IFIH1, IFIT1, IFIT1B, IFIT2, IFIT3, IFIT5, IFITM1, IFITM10, IFITM2, IFITM3, IFITM5, IFNAR1, IFNB1, IFNG, IFNGR1,
IFNGR2, IFNL2, IFNLR1, IFRD1, IFRD2, IFT122, IFT140, IFT172, IFT20, IFT22, IFT25, IFT27, IFT38, IFT43, IFT46, IFT52, IFT54, IFT56, IFT57, IFT70A, IFT70B, IFT74, IFT80, IFT81, IFT88,
IFTAP, IGBP1, IGDCC3, IGDCC4, IGF1, IGF1R, IGF2, IGF2BP1, IGF2BP2, IGF2BP2-AS1, IGF2BP3, IGF2R, IGFALS, IGFBP1, IGFBP2, IGFBP3, IGFBP4, IGFBP5, IGFBP6, IGFBP7, IGFL2, IGFL3, IGFLR1, IGHMBP2, IGHV3OR16-10,
IGIP, IGLL1, IGLON5, IGSF1, IGSF10, IGSF11, IGSF21, IGSF22, IGSF3, IGSF6, IGSF8, IGSF9, IGSF9B, IHH, IHO1, IK, IKBIP, IKBKB, IKBKE, IKBKG, IKZF1, IKZF2, IKZF3, IKZF4, IKZF5,
IL10, IL10RA, IL10RB, IL11RA, IL12A, IL12RB2, IL13, IL13RA1, IL13RA2, IL15, IL15RA, IL16, IL17A, IL17C, IL17D, IL17RA, IL17RB, IL17RC, IL17RD, IL17RE, IL17REL, IL18, IL18BP, IL18R1, IL18RAP,
IL1A, IL1B, IL1R1, IL1R2, IL1RAP, IL1RAPL1, IL1RAPL2, IL1RN, IL2, IL20, IL20RA, IL20RB, IL21R, IL22RA2, IL23A, IL23R, IL24, IL25, IL27RA, IL2RA, IL2RG, IL32, IL33, IL33R, IL34,
IL36A, IL36R, IL36RN, IL37, IL3RA, IL40, IL4I1, IL4R, IL5, IL5RA, IL6, IL6R, IL6ST, IL7, IL7R, IL9R, ILDR1, ILDR2, ILF2, ILF3, ILK, ILKAP, ILRUN, IMMP1L, IMMP2L,
IMMT, IMP3, IMP4, IMPA1, IMPA2, IMPACT, IMPDH1, IMPDH2, INA, INAVA, INCA1, INCENP, INE1, INF2, ING1, ING2, ING3, ING4, ING5, INHA, INHBA, INHBB, INHBE, INIP, INKA1,
INKA2, INO80, INO80C, INO80D, INO80E, INPP1, INPP4A, INPP4B, INPP5A, INPP5B, INPP5D, INPP5E, INPP5F, INPP5K, INPPL1, INSIG1, INSIG2, INSM1, INSM2, INSR, INSRR, INSYN1, INSYN2B, INTS1, INTS10,
INTS11, INTS12, INTS13, INTS14, INTS15, INTS2, INTS3, INTS4, INTS5, INTS6, INTS6L, INTS7, INTS8, INTS9, INTU, INVS, IP6K1, IP6K2, IP6K3, IPCEF1, IPMK, IPO11, IPO13, IPO4, IPO5,
IPO7, IPO8, IPO9, IPPK, IQCB1, IQCC, IQCE, IQCF5, IQCH, IQCJ, IQCK, IQGAP1, IQGAP2, IQGAP3, IQSEC1, IQSEC2, IQSEC3, IQUB, IRAG1, IRAG2, IRAK1, IRAK1BP1, IRAK2, IRAK3, IRAK4,
IREB2, IRF1, IRF2, IRF2BP1, IRF2BP2, IRF2BPL, IRF3, IRF4, IRF5, IRF6, IRF7, IRF8, IRF9, IRGC, IRGQ, IRS1, IRS2, IRS4, IRX1, IRX2, IRX3, IRX4, IRX5, IRX6, ISCA1,
ISCA2, ISCU, ISG15, ISG20, ISG20L2, ISL1, ISLR, ISM1, ISOC1, ISOC2, IST1, ISX, ISY1, ISYNA1, ITCH, ITFG1, ITFG2, ITGA1, ITGA11, ITGA2, ITGA2B, ITGA3, ITGA4, ITGA5, ITGA6,
ITGA7, ITGA8, ITGA9, ITGAD, ITGAE, ITGAL, ITGAM, ITGAV, ITGAX, ITGB1, ITGB1BP1, ITGB2, ITGB3BP, ITGB4, ITGB5, ITGB7, ITGB8, ITGBL1, ITIH1, ITIH2, ITIH3, ITIH5, ITK, ITLN1, ITM2A,
ITM2B, ITM2C, ITPA, ITPK1, ITPKA, ITPKB, ITPKC, ITPR1, ITPR2, ITPR3, ITPRID1, ITPRID2, ITPRIP, ITPRIPL1, ITPRIPL2, ITSN1, ITSN2, IVD, IVNS1ABP, IWS1, IZUMO2, IZUMO3, IZUMO4, JADE1, JADE2,
JADE3, JAG1, JAG2, JAGN1, JAK1, JAK2, JAKMIP1, JAKMIP2, JAKMIP3, JAM2, JAM3, JAML, JARID2, JAZF1, JCAD, JCHAIN, JDP2, JHY, JKAMP, JMJD1C, JMJD4, JMJD6, JMJD8, JMY, JOSD1,
JOSD2, JPH1, JPH2, JPH3, JPH4, JPT1, JPT2, JRKL, JTB, JUN, JUNB, JUND, JUP, KAAG1, KALRN, KANK1, KANK2, KANK3, KANK4, KANSL1, KANSL1L, KANSL2, KANSL3, KARS1, KASH5,
KAT14, KAT2A, KAT2B, KAT5, KAT6A, KAT6B, KAT7, KAT8, KATNA1, KATNAL1, KATNAL2, KATNB1, KATNBL1, KATNIP, KAZALD1, KAZN, KBTBD11, KBTBD12, KBTBD13, KBTBD2, KBTBD3, KBTBD4, KBTBD6, KBTBD7, KBTBD8,
KCMF1, KCNA1, KCNA10, KCNA4, KCNA5, KCNA6, KCNAB1, KCNAB2, KCNB1, KCNB2, KCNC1, KCNC2, KCNC3, KCNC4, KCND1, KCND2, KCND3, KCNE2, KCNE3, KCNE4, KCNE5, KCNF1, KCNG1, KCNG2, KCNG4,
KCNH1, KCNH2, KCNH3, KCNH5, KCNH6, KCNH8, KCNIP1, KCNIP2, KCNIP3, KCNIP4, KCNJ1, KCNJ10, KCNJ11, KCNJ12, KCNJ13, KCNJ15, KCNJ16, KCNJ2, KCNJ3, KCNJ4, KCNJ5, KCNJ5-AS1, KCNJ6, KCNJ8, KCNK1,
KCNK10, KCNK15, KCNK16, KCNK2, KCNK3, KCNK4, KCNK5, KCNK6, KCNK9, KCNMA1, KCNMB1, KCNMB2, KCNMB3, KCNMB4, KCNN2, KCNN3, KCNN4, KCNQ1, KCNQ2, KCNQ3, KCNQ4, KCNQ5, KCNRG, KCNS2, KCNS3,
KCNT1, KCNV2, KCTD1, KCTD10, KCTD11, KCTD12, KCTD13, KCTD14, KCTD15, KCTD16, KCTD17, KCTD18, KCTD19, KCTD2, KCTD20, KCTD21, KCTD3, KCTD4, KCTD5, KCTD6, KCTD7, KCTD8, KCTD9, KDELR1, KDELR2,
KDELR3, KDF1, KDM1A, KDM1B, KDM2A, KDM2B, KDM3A, KDM3B, KDM4A, KDM4B, KDM4C, KDM4E, KDM5A, KDM5B, KDM5C, KDM5D, KDM6A, KDM6B, KDM7A, KDM8, KDR, KDSR, KEAP1, KEL, KERA,
KGD4, KHDC3L, KHDC4, KHDRBS1, KHDRBS2, KHDRBS3, KHK, KHNYN, KHSRP, KIAA0087, KIAA0232, KIAA0319, KIAA0319L, KIAA0513, KIAA0586, KIAA0753, KIAA0825, KIAA0930, KIAA1143, KIAA1191, KIAA1217, KIAA1328, KIAA1549, KIAA1549L, KIAA1586,
KIAA1614, KIAA1671, KIAA1755, KIAA1958, KIAA2013, KICS2, KIDINS220, KIF11, KIF12, KIF13A, KIF13B, KIF14, KIF15, KIF16B, KIF17, KIF18A, KIF18B, KIF1A, KIF1B, KIF1C, KIF20A, KIF20B, KIF21A, KIF21B, KIF22,
KIF23, KIF24, KIF25, KIF26A, KIF26B, KIF27, KIF2A, KIF2B, KIF2C, KIF3A, KIF3B, KIF3C, KIF4A, KIF4B, KIF5A, KIF5B, KIF5C, KIF6, KIF7, KIF9, KIFAP3, KIFBP, KIFC1, KIFC2, KIFC3,
KIN, KIR3DX1, KIRREL1, KIRREL3, KIT, KITLG, KL, KLB, KLC1, KLC2, KLC3, KLC4, KLF10, KLF11, KLF12, KLF13, KLF14, KLF15, KLF16, KLF17, KLF2, KLF3, KLF4, KLF5, KLF6,
KLF7, KLF8, KLF9, KLHDC1, KLHDC10, KLHDC2, KLHDC3, KLHDC4, KLHDC7B, KLHDC8A, KLHDC8B, KLHDC9, KLHL1, KLHL11, KLHL12, KLHL13, KLHL14, KLHL15, KLHL17, KLHL18, KLHL2, KLHL20, KLHL21, KLHL22, KLHL23,
KLHL24, KLHL25, KLHL26, KLHL27, KLHL28, KLHL29, KLHL3, KLHL30, KLHL31, KLHL32, KLHL33, KLHL34, KLHL35, KLHL36, KLHL38, KLHL4, KLHL40, KLHL41, KLHL42, KLHL5, KLHL6, KLHL7, KLHL8, KLHL9, KLK1,
KLK10, KLK12, KLK13, KLK14, KLK15, KLK2, KLK3, KLK4, KLK5, KLKB1, KLRB1, KLRC3, KLRD1, KLRG1, KLRG2, KLRK1, KM-PA-2, KMT2A, KMT2C, KMT2D, KMT2E, KMT5A, KMT5B, KMT5C, KNCN,
KNDC1, KNG1, KNL1, KNOP1, KNSTRN, KNTC1, KPLCE, KPNA1, KPNA2, KPNA3, KPNA4, KPNA5, KPNA6, KPNA7, KPNB1, KPRP, KPTN, KRABD1, KRABD2, KRABD3, KRABD4, KRABD5, KRAS, KRCC1, KREMEN1,
KRI1, KRIT1, KRR1, KRT1, KRT10, KRT10-AS1, KRT12, KRT13, KRT14, KRT15, KRT16, KRT17, KRT18, KRT19, KRT2, KRT20, KRT222, KRT23, KRT24, KRT25, KRT26, KRT27, KRT28, KRT3, KRT31,
KRT32, KRT33A, KRT33B, KRT34, KRT35, KRT36, KRT37, KRT38, KRT39, KRT4, KRT40, KRT5, KRT6A, KRT6B, KRT6C, KRT7, KRT71, KRT72, KRT73, KRT74, KRT75, KRT76, KRT77, KRT78, KRT79,
KRT8, KRT80, KRT81, KRT82, KRT83, KRT84, KRT85, KRT86, KRT9, KRTAP15-1, KRTAP20-4, KRTAP21-3, KRTAP22-1, KRTAP22-2, KRTAP23-1, KRTAP24-1, KRTAP25-1, KRTAP27-1, KRTAP3-2, KRTAP3-3, KRTAP8-1, KRTCAP2, KRTCAP3, KSR1, KSR2,
KTI12, KTN1, KXD1, KY, KYAT1, KYAT3, KYNU, L1CAM, L1TD1, L2HGDH, L3HYPDH, L3MBTL1, L3MBTL2, L3MBTL3, L3MBTL4, LACC1, LACTB, LACTB2, LAD1, LAGE3, LAIR1, LAMA1, LAMA2, LAMA3, LAMA4,
LAMA5, LAMB1, LAMB2, LAMB3, LAMB4, LAMC1, LAMC2, LAMC3, LAMP1, LAMP2, LAMP5, LAMTOR1, LAMTOR2, LAMTOR3, LAMTOR4, LAMTOR5, LANCL1, LANCL2, LANCL3, LAP3, LAPTM4A, LAPTM4B, LAPTM5, LARGE1, LARGE2,
LARP1, LARP1B, LARP4, LARP4B, LARP6, LARP7, LARS1, LARS2, LAS1L, LASP1, LAT, LAT2, LATS1, LATS2, LAYN, LBH, LBP, LBR, LBX1, LCA5, LCA5L, LCAT, LCK, LCLAT1, LCMT1,
LCMT2, LCN1, LCN10, LCN12, LCN15, LCN2, LCN8, LCNL1, LCOR, LCORL, LCP1, LCP2, LCT, LDAF1, LDAH, LDB1, LDB2, LDB3, LDHA, LDHAL6A, LDHAL6B, LDHB, LDHC, LDHD, LDLR,
LDLRAD1, LDLRAD2, LDLRAD3, LDLRAD4, LDLRAP1, LDOC1, LECT2, LEF1, LEFTY1, LEFTY2, LELP1, LEMD1, LEMD2, LEMD3, LENEP, LENG1, LENG8, LENG9, LEO1, LEP, LEPR, LEPROT, LEPROTL1, LETM1, LETM2,
LETMD1, LEUTX, LFNG, LGALS1, LGALS12, LGALS3, LGALS3BP, LGALS4, LGALS7, LGALS7B, LGALS8, LGALS9, LGALS9B, LGALS9C, LGALSL, LGI1, LGI2, LGI3, LGI4, LGMN, LGR4, LGR5, LGR6, LGSN, LHB,
LHFPL1, LHFPL2, LHFPL4, LHFPL6, LHPP, LHX1, LHX5, LHX6, LIAS, LIAT1, LIF, LIFR, LIG1, LIG3, LIG4, LILRA1, LILRA2, LILRA4, LILRB2, LILRB4, LILRB5, LIMA1, LIMCH1, LIMD1, LIMD2,
LIME1, LIMK1, LIMK2, LIMS1, LIMS2, LIN28A, LIN52, LIN54, LIN7A, LIN7B, LIN7C, LIN9, LINC01545, LINC01548, LINC01549, LINC01555, LINC01556, LINC01560, LINC01561, LINC01565, LINC01588, LINC01599, LINC01620, LINC02089, LINC02692,
LINC02693, LINC02694, LINC02871, LINC02875, LINC02897, LINC02898, LINC02902, LINC02903, LINC02907, LINC02908, LINC02914, LINC03042, LINC03122, LINC03124, LINGO2, LINGO3, LINGO4, LINS1, LIPA, LIPC, LIPE, LIPG, LIPH, LIPI, LIPJ,
LIPN, LIPT1, LIPT2, LITAF, LIX1L, LKAAEAR1, LL0XNC01-19D8, LLGL1, LLGL2, LLPH, LMAN1, LMAN1L, LMAN2, LMAN2L, LMBR1, LMBR1L, LMBRD1, LMBRD2, LMCD1, LMF1, LMF2, LMLN, LMNA, LMNB1, LMNB2,
LMNTD1, LMNTD2, LMO2, LMO3, LMO4, LMO7, LMO7DN, LMOD1, LMTK1, LMTK2, LMX1A, LNP1, LNPEP, LNPK, LNX1, LNX2, LOC100128264, LOC100131514, LOC100132247, LOC100134091, LOC100288332, LOC100288336, LOC100288966, LOC100506127, LOC100506302,
LOC100652824, LOC100653515, LOC100996378, LOC100996643, LOC101059935, LOC101060360, LOC101060440, LOC152586, LOC388813, LOC389603, LOC400891, LOC728741, LOC728763, LOC729974, LOC81691, LOH12CR2, LONP1, LONP2, LONRF1, LONRF2, LONRF3, LORICRIN, LOX, LOXHD1, LOXL1,
LOXL2, LOXL3, LOXL4, LPA, LPAR1, LPAR2, LPAR3, LPAR4, LPAR5, LPAR6, LPCAT1, LPCAT2, LPCAT3, LPCAT4, LPGAT1, LPIN1, LPIN2, LPIN3, LPL, LPP, LPXN, LRAT, LRATD1, LRATD2, LRBA,
LRCH1, LRCH2, LRCH3, LRCH4, LRFN2, LRFN3, LRFN5, LRG1, LRGUK, LRIF1, LRIG1, LRIG2, LRIG3, LRIT2, LRIT3, LRMDA, LRP1, LRP10, LRP11, LRP12, LRP1B, LRP2, LRP2BP, LRP3, LRP4,
LRP5, LRP5L, LRP6, LRP8, LRPAP1, LRPPRC, LRR1, LRRC1, LRRC10, LRRC14, LRRC14B, LRRC15, LRRC17, LRRC18, LRRC19, LRRC2, LRRC20, LRRC23, LRRC25, LRRC26, LRRC27, LRRC28, LRRC3, LRRC31, LRRC32,
LRRC34, LRRC36, LRRC37A, LRRC37A2, LRRC37A3, LRRC37B, LRRC38, LRRC39, LRRC3B, LRRC4, LRRC40, LRRC41, LRRC42, LRRC43, LRRC45, LRRC46, LRRC47, LRRC49, LRRC4B, LRRC4C, LRRC52, LRRC53, LRRC55, LRRC56, LRRC57,
LRRC58, LRRC59, LRRC61, LRRC63, LRRC66, LRRC7, LRRC70, LRRC71, LRRC72, LRRC73, LRRC74A, LRRC75A, LRRC75B, LRRC8A, LRRC8B, LRRC8C, LRRC8D, LRRC8E, LRRC9, LRRCC1, LRRD1, LRRFIP1, LRRFIP2, LRRIQ1, LRRIQ3,
LRRK1, LRRK2, LRRN1, LRRN2, LRRN3, LRRN4, LRRN4CL, LRRTM1, LRRTM2, LRRTM3, LRSAM1, LRTM1, LRTM2, LRTM3, LRWD1, LSAMP, LSG1, LSM1, LSM10, LSM11, LSM12, LSM14B, LSM2, LSM3, LSM4,
LSM5, LSM6, LSM7, LSMEM1, LSMEM2, LSP1, LSR, LSS, LST1, LTA4H, LTAP1, LTB4R, LTB4R2, LTBP1, LTBP2, LTBP3, LTBP4, LTBR, LTC4S, LTF, LTK, LTN1, LTO1, LTV1, LUC7L,
LUC7L2, LUC7L3, LUM, LURAP1, LURAP1L, LUZP1, LUZP2, LVRN, LXN, LY6D, LY6E, LY6G5B, LY6S-AS1, LY75-CD302, LY86, LY96, LYAR, LYG1, LYL1, LYLDT1, LYNX1, LYPD1, LYPD2, LYPD3, LYPD5,
LYPD6, LYPD6B, LYPLA1, LYPLA2, LYPLAL1, LYRM1, LYRM4, LYRM7, LYRM9, LYSET, LYSMD1, LYSMD2, LYSMD3, LYSMD4, LYST, LYVE1, LYZ, LYZL1, LYZL2, LZIC, LZTFL1, LZTR1, LZTS1, LZTS2, LZTS3,
M1AP, M6PR, MAB21L1, MAB21L2, MAB21L3, MAB21L4, MACC1, MACF1, MACIR, MACO1, MACROD1, MACROD2, MACROH2A1, MACROH2A2, MAD1L1, MAD2L1, MAD2L1BP, MAD2L2, MADD, MAEA, MAEL, MAF, MAF1, MAFB, MAFF,
MAFG, MAFK, MAG, MAGEA10, MAGEA11, MAGEA4, MAGEA8, MAGEB1, MAGEB17, MAGEB18, MAGEB4, MAGEB5, MAGED1, MAGED2, MAGED4B, MAGEE1, MAGEE2, MAGEF1, MAGEH1, MAGI1, MAGI2, MAGI3, MAGIX, MAGOH, MAGOHB,
MAGT1, MAIP1, MAK, MAK16, MAL, MALL, MALRD1, MALSU1, MALT1, MAMDC2, MAMDC4, MAML1, MAML2, MAML3, MAMLD1, MAMSTR, MAN1A1, MAN1A2, MAN1B1, MAN1C1, MAN2A1, MAN2A2, MAN2B1, MAN2B2, MAN2C1,
MANBA, MANBAL, MANEA, MANEAL, MANF, MANSC1, MANSC4, MAOA, MAOB, MAP10, MAP1A, MAP1B, MAP1LC3A, MAP1LC3B, MAP1LC3B2, MAP1S, MAP2, MAP2K1, MAP2K2, MAP2K3, MAP2K4, MAP2K5, MAP2K6, MAP2K7, MAP3K1,
MAP3K10, MAP3K11, MAP3K12, MAP3K13, MAP3K15, MAP3K19, MAP3K2, MAP3K20, MAP3K21, MAP3K3, MAP3K4, MAP3K5, MAP3K6, MAP3K7, MAP3K7CL, MAP3K8, MAP3K9, MAP4, MAP4K1, MAP4K2, MAP4K3, MAP4K4, MAP4K5, MAP6, MAP6D1,
MAP7, MAP7D1, MAP7D2, MAP7D3, MAP9, MAPDA, MAPK1, MAPK10, MAPK11, MAPK12, MAPK13, MAPK14, MAPK15, MAPK1IP1L, MAPK3, MAPK4, MAPK6, MAPK7, MAPK8, MAPK8IP1, MAPK8IP2, MAPK8IP3, MAPK9, MAPKAP1, MAPKAPK2,
MAPKAPK3, MAPKAPK5, MAPKBP1, MAPRE1, MAPRE2, MAPRE3, MAPT, MARCHF1, MARCHF10, MARCHF2, MARCHF3, MARCHF4, MARCHF5, MARCHF6, MARCHF7, MARCHF8, MARCHF9, MARCKS, MARCKSL1, MARCO, MARF1, MARK1, MARK2, MARK3, MARK4,
MARS1, MARVELD2, MARVELD3, MAS1, MASP1, MASP2, MAST1, MAST2, MAST3, MAST4, MASTL, MAT1A, MAT2A, MAT2B, MATCAP1, MATCAP2, MATK, MATN2, MATR3, MAU2, MAVS, MAX, MAZ, MB, MB21D2,
MBD1, MBD2, MBD3, MBD3L1, MBD4, MBD5, MBD6, MBIP, MBLAC2, MBNL1, MBNL2, MBNL3, MBOAT1, MBOAT2, MBOAT7, MBP, MBTD1, MBTPS1, MBTPS2, MC2R, MC4R, MC5R, MCAM, MCAT, MCC,
MCCC1, MCCC2, MCEE, MCF2, MCF2L, MCF2L2, MCFD2, MCHR1, MCIDAS, MCL1, MCM10, MCM2, MCM3, MCM3AP, MCM4, MCM5, MCM6, MCM7, MCM8, MCM9, MCMBP, MCMDC2, MCOLN1, MCOLN2, MCOLN3,
MCPH1, MCRIP1, MCRIP2, MCRS1, MCTP1, MCTP2, MCTS1, MCU, MCUB, MCUR1, MDC1, MDFI, MDFIC, MDGA1, MDGA2, MDH1, MDH1B, MDH2, MDK, MDM2, MDM4, MDN1, MDP1, ME1, ME2,
ME3, MEA1, MEAF6, MEAK7, MECP2, MECR, MED1, MED10, MED11, MED12, MED12L, MED13, MED13L, MED14, MED15, MED16, MED17, MED18, MED19, MED20, MED21, MED22, MED23, MED24, MED25,
MED26, MED27, MED28, MED29, MED30, MED31, MED4, MED6, MED7, MED8, MED9, MEDAG, MEF2A, MEF2C, MEF2D, MEGF10, MEGF11, MEGF6, MEGF8, MEGF9, MEI1, MEIOB, MEIOC, MEIOSIN, MEIS1,
MEIS2, MEIS3, MELK, MELTF, MEN1, MEOX1, MEP1A, MEPCE, MEPE, MERTK, MESD, MEST, MET, METAP1, METAP1D, METAP2, METRN, METRNL, METTL1, METTL13, METTL14, METTL15, METTL16, METTL17, METTL18,
METTL21A, METTL21C, METTL22, METTL23, METTL24, METTL25, METTL25B, METTL26, METTL27, METTL2A, METTL2B, METTL3, METTL4, METTL5, METTL6, METTL8, METTL9, MEX3B, MEX3C, MEX3D, MFAP1, MFAP2, MFAP3, MFAP3L, MFAP4,
MFAP5, MFF, MFGE8, MFHAS1, MFN1, MFN2, MFNG, MFRP, MFSD1, MFSD11, MFSD12, MFSD2A, MFSD6, MFSD6L, MFSD8, MGA, MGARP, MGAT1, MGAT2, MGAT3, MGAT4A, MGAT4B, MGAT4C, MGAT5, MGLL
